Set: polysome
Species: Homo sapiens
Database: Harmonizome dataset GeneRIF Biological Term Annotations
Description: A multiribosomal structure representing a linear array of ribosomes held together by messenger RNA. They represent the active complexes in cellular protein synthesis and are able to incorporate amino acids into polypeptides both in vivo and in vitro. (Gene Ontology, GO_0005844)
Set type: biological term
Association: gene-biological term associations from literature-supported statements describing functions of genes
Measurement: association by literature curation

Genes (8):
- CD40LG (CD40 ligand)
- CDKN2A (cyclin dependent kinase inhibitor 2A)
- EIF2A (eukaryotic translation initiation factor 2A)
- HIF1A (hypoxia inducible factor 1 subunit alpha)
- IGFBP3 (insulin like growth factor binding protein 3)
- MTR (5-methyltetrahydrofolate-homocysteine methyltransferase)
- NCBP1 (nuclear cap binding protein subunit 1)
- TIA1 (TIA1 cytotoxic granule associated RNA binding protein)
